# cell morphogenesis involved in neuron differentiation (GO:0048667)

Organism: Caenorhabditis elegans
Source: WormEnrichr library Coexpression Predicted GO Biological Process 2018
Set type: genes predicted for the term from their co-expression with genes already linked to it

Genes (200):
aat-3, abts-3, acy-1, acy-3, aex-3, ajm-1, alg-1, apa-2, apl-1, ast-1, atf-2, atgp-1, B0198.3, bbs-8, bug-1, cam-1, cbp-1, ccb-1, cdh-3, cdka-1, ceh-24, ceh-31, ceh-48, ceh-6, cfi-1,
che-12, che-2, che-3, cka-2, clec-78, clip-1, cmk-1, col-76, cpna-5, crb-1, daf-19, daf-3, daf-4, daf-5, ddr-1, dep-1, dgk-1, dlg-1, dre-1, dyf-1, dyf-2, dyn-1, dys-1, efn-2, egl-10,
egl-19, egl-2, egl-30, egl-44, egl-46, egl-8, exc-5, exc-7, F10E7.9, F14B4.1, F26E4.3, F43B10.1, F47G4.4, feh-1, fmi-1, frm-2, frm-3, ftt-2, gap-2, gbb-1, gbb-2, gid-2, glr-1, gpa-7, gpb-1,
grdn-1, gsa-1, hbl-1, hda-4, hif-1, hlb-1, hlh-30, ida-1, ikb-1, inpp-1, jac-1, jmjd-3.1, jnk-1, jph-1, kin-1, kin-29, klc-2, kpc-1, lad-2, ldb-1, let-526, lgc-39, lim-4, lin-11, lin-14,
lin-17, lin-2, lin-59, lit-1, lrch-1, lrk-1, lrp-2, mab-20, madd-2, madd-4, magi-1, mapk-15, marc-5, mig-10, mig-6, mks-3, mnk-1, nab-1, nhr-3, olrn-1, osm-12, pac-1, pag-3, par-1, pde-4,
plc-1, plx-1, plx-2, ptp-3, qui-1, rbc-1, rbf-1, rhgf-2, rimb-1, rpm-1, rrc-1, sad-1, sax-3, sea-2, shn-1, slo-1, sma-9, smp-1, snf-1, sol-1, spc-1, stn-1, sup-37, syd-1, syd-2,
syg-1, syg-2, tag-180, tax-6, ten-1, tln-1, toca-1, tol-1, tpa-1, ttx-1, tub-2, twf-2, ubc-17, uig-1, unc-10, unc-103, unc-104, unc-115, unc-13, unc-14, unc-16, unc-18, unc-2, unc-26, unc-3,
unc-30, unc-33, unc-36, unc-41, unc-43, unc-44, unc-49, unc-5, unc-53, unc-6, unc-68, unc-70, unc-73, unc-79, unc-80, unc-83, unc-86, unc-9, vab-10, vab-3, Y67D8C.9, zag-1, zfh-2, zfp-1, zoo-1
